Organism: Danio rerio
Source: ZFIN single-gene phenotypes, by affected structure or process
Aspect: biological process

Genes whose perturbation gives this phenotype (2):
- lmo2 (LIM domain only 2 (rhombotin-like 1)): (decreased process quality) lmo2<vu270/vu270>; s896Tg ZDB-PUB-120724-24; (decreased process quality) lmo2<vu270/vu270>; s896Tg; vu157Tg; vu271Tg ZDB-PUB-120724-24; (decreased process quality) lmo2<vu270/vu270>; s843Tg ZDB-PUB-120724-24
- vhl (von Hippel-Lindau tumor suppressor): (process quality) vhl<hu2117/hu2117>; y1Tg ZDB-PUB-190303-9

Phenotype: retinal blood vessel morphogenesis
The process whose specific outcome is the progression of a blood vessel of the retina over time, from its formation to the mature structure.
Identifier: GO:0061304
Parent terms: is a blood vessel morphogenesis; is a retina vasculature morphogenesis in camera-type eye
